Organism: Rattus norvegicus
Source: Gene Ontology annotations
Aspect: biological process
Evidence codes: ISO sequence orthology

Genes annotated directly (1):
- Adora2b (adenosine A2B receptor): acts upstream of or within, ISO

GO term: positive regulation of chronic inflammatory response to non-antigenic stimulus
Any process that activates or increases the frequency, rate, or extent of a chronic inflammatory response to a non-antigenic stimulus.
Identifier: GO:0002882
Synonyms: up regulation of chronic inflammatory response to non-antigenic stimulus; up-regulation of chronic inflammatory response to non-antigenic stimulus; upregulation of chronic inflammatory response to non-antigenic stimulus
Parent terms: is a positive regulation of chronic inflammatory response; is a regulation of chronic inflammatory response to non-antigenic stimulus
Regulates: positively regulates chronic inflammatory response to non-antigenic stimulus
